hippo signaling
Macaca mulatta, Gene Ontology annotations

An intracellular signaling cascade that starts with the activation of hippo (STK4/MST1 and STK3/MST2 in mammals and hpo kinase in Drosophila). Hippo then phosphorylates LATS1/2, which in turn phosphoylates the transcriptional co-activator YAP1 (yki in Drosophila), leading to its cytosolic retention and/or degradation.

Identifier: GO:0035329
Synonyms: hippo signal transduction; hippo signaling pathway
Parent terms: is a intracellular signal transduction
Aspect: biological process
Evidence codes: IBA biological aspect of ancestor; IEA electronic annotation; ISS sequence or structural similarity

Genes annotated directly (1):
- STK4 (serine/threonine kinase 4): involved in, IEA; IBA; ISS

Genes annotated directly: involved in, IEA; IBA (4):
- LATS2 (large tumor suppressor kinase 2)
- STK3 (serine/threonine kinase 3)
- YAP1 (Yes1 associated transcriptional regulator)
- TEAD1 (TEA domain transcription factor 1)

Genes annotated directly: involved in, IBA; IEA (5):
LATS1 MOB1A SAV1 TEAD2 TEAD3

Genes annotated directly: involved in, IBA (4):
A0A5F7ZUN3 AMOT AMOTL1 F6SLK3

Genes annotated directly: involved in, IEA (8):
- DCHS1 (dachsous cadherin-related 1)
- FAT4 (FAT atypical cadherin 4)
- NF2 (NF2, moesin-ezrin-radixin like (MERLIN) tumor suppressor)
- TULP3 (TUB like protein 3)
- WWC1 (WW and C2 domain containing 1)
- WWC2 (WW and C2 domain containing 2)
- WWC3 (WWC family member 3)
- WWTR1 (WW domain containing transcription regulator 1)
